# Patterson Stevenson Syndrome

Organism: Rattus norvegicus
Source: Rat Genome Database disease ontology annotations
Evidence codes: ISO sequence orthology

Genes annotated directly (2):
- Lmbr1 (limb development membrane protein 1): ISO from OMIM; ISO from ClinVar PMID:25741868
- Shh (sonic hedgehog signaling molecule): ISO PMID:18417549

Identifier: DOID:9003769
Synonyms: Patterson Stevenson Fontaine syndrome; polydactyly of triphalangeal thumb; Split-foot deformity with ectrodactyly and mandibulofacial dysostosis; Split-Foot Deformity With Mandibulofacial Dysostosis; TPT and PSD syndrome; TPTPS
Parent terms: is a preaxial polydactyly II; is a syndrome; is a Mandibulofacial Dysostosis
